Organism: Mus musculus
Source: Alliance of Genome Resources curated wild-type expression
Aspect: anatomical structure

Genes expressed here (20):
- Notch1 (notch 1): (TS12, immunohistochemistry) PMID:17685488
- Slit2 (slit guidance ligand 2): (TS13, RNA in situ) PMID:10433822
- Fgfr1 (fibroblast growth factor receptor 1): (TS12, RNA in situ) PMID:1321062
- Crabp2 (cellular retinoic acid binding protein II): (TS12, RNA in situ) PMID:8075432
- Dlx5 (distal-less homeobox 5): (TS12, RNA in situ) PMID:10433912
- Pax3 (paired box 3): (TS14, immunohistochemistry) PMID:18849531; (TS12, immunohistochemistry) PMID:18849531; 1 more
- Gpr161 (G protein-coupled receptor 161): (TS12, RNA in situ) PMID:18250320
- Sox1 (SRY (sex determining region Y)-box 1): (TS12, immunohistochemistry) PMID:9550729
- Irx3 (Iroquois related homeobox 3): (TS12, RNA in situ) PMID:9427753; (TS12, RNA in situ) PMID:9817915
- Adh7 (alcohol dehydrogenase 7 (class IV), mu or sigma polypeptide): (TS12, RNA in situ) PMID:8621625
- Frat1 (frequently rearranged in advanced T cell lymphomas): (TS12, knock-in reporter) PMID:10534617
- Sfn (stratifin): (TS12, RNA in situ) PMID:14613977
- Pbx1 (pre B cell leukemia homeobox 1): (TS15, immunohistochemistry) PMID:18849531
- Sall1 (spalt like transcription factor 1): (TS12, RNA in situ) PMID:14613977
- Foxd3 (forkhead box D3): (TS13, RNA in situ) PMID:9767163
- Hsd17b12 (hydroxysteroid (17-beta) dehydrogenase 12): (TS13, knock-in reporter) PMID:20130115
- Tsc22d1 (TSC22 domain family, member 1): (TS13, RNA in situ) PMID:10473130
- Tcf12 (transcription factor 12): (TS12, RNA in situ) PMID:15018808
- Gpc4 (glypican 4): (TS12, RNA in situ) PMID:15830372
- Pecam1 (platelet/endothelial cell adhesion molecule 1): (TS12, RNA in situ) PMID:7956830

Further genes annotated to more specific terms (19):
Lfng Msx1 Sox9 Msx2 Olfm1 Jun Zeb1 Itga4 Nedd9 Sox10 Nrp2 Nab2 Mab21l2 Hoxa1 Crabp1 Mafb Snai1 Pdgfra Arid5b

Structure: future hindbrain neural fold
Identifier: EMAPA:16155
Parent terms: is a future brain neural fold; part of future hindbrain neural ectoderm
Child terms with annotated genes: anterior pro-rhombomere neural fold (13); future hindbrain neural crest (20); posterior pro-rhombomere neural fold (9); future hindbrain posterior to rhombomere 5 neural fold (3); rhombomere neural fold (8)
